Gene set: POLE4
Species: Homo sapiens
Database: Enrichr library Enrichr Submissions TF-Gene Coocurrence
Set type: genes that most often occur with a transcription factor in gene lists submitted by users
Resource: http://amp.pharm.mssm.edu/Enrichr

Genes (299):
ATP5PD, ANXA2, RPS11, MRPS12, RPS13, DUT, RPS29, NDUFA2, ERH, SLC20A1, RPS19, DPYSL2, SERPINB8, FANCA, TPI1, MRPL41, SERBP1, SLC25A5, ELOC, RPL9, PARK7, GTPBP4, YWHAH, COXFA4, TXNDC17,
TPT1, CYCS, JPT1, HSPB1, TIMP1, NOP56, MRPL20, NDUFAB1, PSMB6, FKBP5, RPL14, S100A10, CCT2, TRAF3, TOP2A, SH3BGRL3, SAT1, HINT1, TIMM10, CFL1, ROMO1, PHB1, TUBB, PFN1, DNMT1,
HSPA8, APRT, RPS25, KPNA2, COX5A, TAGLN2, RPS9, ATP5MF, PFDN5, BOLA3, YBX3, SNRPF, MDH2, RPL27A, CDKN1A, RPL5, MAT2A, TNFRSF12A, ATP5MC1, SGK1, S100A6, CKS1B, CDK4, TUBA1C, RPL35,
RPL15, MANF, DDOST, ANXA1, TUBA1A, NDUFA1, ACTG1, SOD1, H2AZ1, TUBA1B, STMN1, ACTB, COX4I1, ATOX1, MYL12A, HNRNPAB, DUSP1, RPLP2, DCTPP1, DBI, TFRC, BIRC5, POLE3, TIMM8B, RPL26,
UBE2T, MT2A, PRDX6, TYMS, AHCY, PDPK1, RPS24, CYC1, ID3, NPM3, HOOK2, DDIT4, CALM2, GSTO1, COTL1, UQCC2, MRPS7, FASN, TXNIP, SLC38A2, YWHAQ, MTHFD2, RPL27, PSMB3, SEC61B,
CDK1, RPL23, SIVA1, KLF6, RPS20, HSPH1, RPS2, DYNLL1, EIF5A, RAN, MCM6, ID1, ENO1, RRM1, MAD2L1, LSM3, RPS27A, HSP90AA1, LDHA, RPL30, CACYBP, SOAT2, NFKBIA, S100A4, HNRNPA2B1,
CTDSP2, AURKB, ATP5PO, PSMA7, LY6E, CDC20, MYC, FEN1, FBL, GPI, EBNA1BP2, RPLP1, GPX4, TSPO, PSMB1, RPS14, PRDX4, COX8A, COX7C, RPS3, DNAJA1, RPA3, DTYMK, MCM7, MIF,
SDF2L1, PTTG1, DNPEP, SRSF2, NOP58, CCN2, JUN, NPM1, POLR2L, PSMA5, FKBP4, LRIG1, IFITM3, PSMB5, H2AX, ODC1, SRM, GMNN, POLR2D, FOS, RPL7A, VIM, RRM2, RPS15, MYL6,
POLR1G, UQCRQ, RPS27L, RPS21, AP2S1, PSMB7, FLNB, FABP5, SNRPB, BTG1, PPA1, RPS5, NUCLEOLIN, B2M, NDUFB7, MCM3, ACTN1, PGK1, CALM1, UBE2C, C1QBP, NCOA3, PITRM1, EGR1, PRDX1,
PXDN, DUSP6, GLRX, YBX1, COX7B, ALDOA, LGALS3, CELSR1, DDR2, PTMA, BANF1, DDX39A, RPL18, POLR1B, RPS8, CEBPB, PIGU, RPS6, GPX1, SNRPG, TUBB4B, HMGN1, NAA38, LGALS1, PCNA,
BHLHE40, HSPE1, PHGDH, CKS2, RPL31, NHP2, CHCHD2, NDUFB2, CST3, ID2, SRSF7, HSP90AB1, CCND1, EPRS1, GAPDH, RPL13A, TMSB10, RPS16, ATP5F1B, RPL11, NME1, RPL10A, HSPD1, SNRPD2, RPL8,
COX7A2, PRNP, RANBP1, EIF1, IMPDH2, HMGB2, COX5B, RPS15A, RPLP0, RPL12, ZFP36L1, RPL13, FAU, SLC2A1, ITM2C, RPL36, NOP10, FTH1, PTGES3, TK1, RPL24, CSTB, ATP5MC3, EEF1B2
